Set: positive regulation of GTPase activity (GO:0043547)
Species: Caenorhabditis elegans
Database: WormEnrichr library GO Biological Process 2018
Set type: genes annotated to a Gene Ontology biological process

Genes (34):
cgef-1 cnt-2 cyk-4 eat-17 ect-2 hgap-2 npp-20 R06F6.8 rabx-5 rbg-1 rbg-3 rga-1 rhgf-2 rme-6 rrc-1 rund-1 srgp-1 syd-1 tbc-10 tbc-11 tbc-12 tbc-13 tbc-14 tbc-16 tbc-17
tbc-18 tbc-19 tbc-2 tbc-3 tbc-6 tbc-8 tbc-9 tbck-1 tiam-1
